microRNA set: 16040653
Species: Arabidopsis thaliana
Database: miEAA, miRBase Pubmed precursor

microRNAs (79):
ath-MIR156a, ath-MIR156b, ath-MIR156c, ath-MIR156d, ath-MIR156e, ath-MIR156f, ath-MIR157a, ath-MIR157b, ath-MIR157c, ath-MIR157d, ath-MIR158a, ath-MIR159a, ath-MIR159b, ath-MIR160a, ath-MIR160b, ath-MIR160c, ath-MIR161, ath-MIR162a, ath-MIR162b, ath-MIR163, ath-MIR164a, ath-MIR164b, ath-MIR165a, ath-MIR165b, ath-MIR166a,
ath-MIR166b, ath-MIR166c, ath-MIR166d, ath-MIR166e, ath-MIR166f, ath-MIR167a, ath-MIR167b, ath-MIR167d, ath-MIR168a, ath-MIR168b, ath-MIR169a, ath-MIR169b, ath-MIR169c, ath-MIR169d, ath-MIR169e, ath-MIR169f, ath-MIR169g, ath-MIR169h, ath-MIR169i, ath-MIR169j, ath-MIR169k, ath-MIR169l, ath-MIR169m, ath-MIR169n, ath-MIR170,
ath-MIR171a, ath-MIR171b, ath-MIR171c, ath-MIR172a, ath-MIR172b, ath-MIR172c, ath-MIR172d, ath-MIR172e, ath-MIR173, ath-MIR319a, ath-MIR319b, ath-MIR390a, ath-MIR390b, ath-MIR391, ath-MIR394a, ath-MIR395c, ath-MIR395e, ath-MIR396a, ath-MIR397a, ath-MIR397b, ath-MIR398b, ath-MIR398c, ath-MIR399b, ath-MIR399c, ath-MIR399d,
ath-MIR403, ath-MIR447a, ath-MIR447b, ath-MIR447c
